PMC3170456__F1
Homo sapiens, Harmonizome dataset PFOCR Pathway Figure Associations 2023

Autophagy in Cancer: Therapeutic Implications (Pathway Figure Optical Character Recognition, )

Study: PMC3170456
Link: https://pfocr.wikipathways.org/figures/PMC3170456__F1.html
Set type: pathway

Genes (14):
- ATG10 (autophagy related 10)
- ATG12 (autophagy related 12)
- ATG13 (autophagy related 13)
- ATG3 (autophagy related 3)
- ATG5 (autophagy related 5)
- ATG7 (autophagy related 7)
- BCL2 (BCL2 apoptosis regulator)
- LAMP2 (lysosome associated membrane protein 2)
- MLST8 (MTOR associated protein MLST8)
- MTOR (mechanistic target of rapamycin kinase)
- PML (PML nuclear body scaffold)
- PTEN (phosphatase and tensin homolog)
- TSC1 (TSC complex subunit 1)
- TSC2 (TSC complex subunit 2)
